# L-kynurenine:2-oxoglutarate transaminase activity

Organism: Saccharomyces cerevisiae S288C
Source: Gene Ontology annotations
Aspect: molecular function
Evidence codes: IBA biological aspect of ancestor; IDA direct assay; IEA electronic annotation; ISS sequence or structural similarity

Catalysis of the reaction: 2-oxoglutarate + L-kynurenine = H2O + kynurenate + L-glutamate. The product 4-(2-aminophenyl)-2,4-dioxobutanoate is converted into kynurenate by a spontaneous reaction. Also acts on 3-hydroxykynurenine to form xanthurenate.

Genes annotated directly (2):
- ARO9 (aromatic-amino-acid:2-oxoglutarate transaminase): enables, IEA
- BNA3 (kynurenine--oxoglutarate transaminase): enables, IDA PMID:18205391; IEA; IBA; ISS PMID:18205391

Identifier: GO:0016212
Synonyms: kynurenine-oxoglutarate aminotransferase activity; kynurenine-oxoglutarate transaminase activity
Parent terms: is a transaminase activity
